microRNA set: GO0060411 cardiac septum morphogenesis
Species: Mus musculus
Database: miEAA, miRWalk GO mature

microRNAs (7):
- mmu-miR-124-3p
- mmu-miR-146a-5p
- mmu-miR-16-5p
- mmu-miR-17-5p
- mmu-miR-181a-5p
- mmu-miR-34a-5p
- mmu-miR-34b-5p
